# MME

Organism: Homo sapiens
Source: miEAA, miRTarBase mature

microRNAs (2):
hsa-miR-26b-5p, hsa-miR-1-3p
